# sarcolemma

Organism: Drosophila melanogaster
Source: Gene Ontology annotations
Aspect: cellular component
Evidence codes: IBA biological aspect of ancestor; IDA direct assay; IEA electronic annotation

The outer membrane of a muscle cell, consisting of the plasma membrane, a covering basement membrane (about 100 nm thick and sometimes common to more than one fiber), and the associated loose network of collagen fibers.

Genes annotated directly (5):
- CG1806 (uncharacterized protein): is active in, IBA
- Dg (Dystroglycan): is active in, IBA | located in, IDA PMID:21256839; IEA
- if (inflated): located in, IDA PMID:11784030
- bves (bves): is active in, IBA
- Scgbeta (Sarcoglycan beta): is active in, IBA | located in, IEA

Genes annotated directly: located in, IEA (5):
Scgalpha, Scgdelta, Slmap, Stacl, Dys

Further genes annotated to more specific terms (2):
- Ca-Ma2d (Ca[2+] channel Muscle-specific alpha2/delta subunit)
- SclA (Sarcolamban A)

Identifier: GO:0042383
Parent terms: is a plasma membrane
Child terms with annotated genes: T-tubule (3)
